Gene set: extracellular matrix assembly (GO:0085029)
Species: Danio rerio
Database: FishEnrichr library GO Biological Process 2018
Set type: genes annotated to a Gene Ontology biological process

Genes (10):
- col14a1a (collagen, type XIV, alpha 1a)
- fam234a (family with sequence similarity 234 member A)
- fam234b (family with sequence similarity 234 member B)
- has1 (hyaluronan synthase 1)
- has2 (hyaluronan synthase 2)
- has3 (hyaluronan synthase 3)
- itga5 (integrin subunit alpha 5)
- lamb2 (laminin subunit beta 2)
- mibp2 (muscle-specific beta 1 integrin binding protein 2)
- pxdn (peroxidasin)
